Compound: PD232416
Species: Homo sapiens
Database: Probes & Drugs

Targets (4):
- FFP: biochemical pActivity 5.45
- APOBEC3G (apolipoprotein B mRNA editing enzyme catalytic subunit 3G): biochemical pActivity 4.18
- PTPN11 (protein tyrosine phosphatase non-receptor type 11): biochemical pActivity 5.0
- RORC (RAR related orphan receptor C): biochemical pActivity 7.05
